endoplasmic reticulum quality control compartment
Gallus gallus, Gene Ontology annotations

A subcompartment of the endoplasmic reticulum in which proteins with improper or incorrect folding accumulate. Enzymes in this compartment direct proteins with major folding problems to translocation to the cytosol and degradation, and proteins with minor folding problems to the ER, to interact with chaperon proteins.

Identifier: GO:0044322
Synonyms: ER quality control compartment; ERQC
Parent terms: is a cellular anatomical structure; part of endoplasmic reticulum
Aspect: cellular component
Evidence codes: IBA biological aspect of ancestor; IEA electronic annotation

Genes annotated directly (2):
- LOC107050103 (E3 ubiquitin-protein ligase synoviolin-like): is active in, IBA | located in, IEA
- A0A8V0XAP5: is active in, IBA

Genes annotated directly: located in, IEA (11):
- ERN2 (endoplasmic reticulum to nucleus signaling 2)
- ERLEC1 (endoplasmic reticulum lectin 1)
- EDEM1 (ER degradation enhancing alpha-mannosidase like protein 1)
- MAN1B1 (mannosidase alpha class 1B member 1)
- EDEM3 (ER degradation enhancing alpha-mannosidase like protein 3)
- CALR (calreticulin)
- CANX (calnexin)
- HERPUD1 (homocysteine inducible ER protein with ubiquitin like domain 1)
- RHBDD1 (rhomboid domain containing 1)
- SEL1L (SEL1L ERAD E3 ligase adaptor subunit)
- EDEM2 (ER degradation enhancing alpha-mannosidase like protein 2)
